Cervical Intraepithelial Neoplasia Grade 2/3
Homo sapiens, Enrichr library DisGeNET

Set type: genes associated with a disease
Resource: https://www.disgenet.org

Genes (16):
IL1B, FOXP3, MTHFR, IDO1, IL1A, AR, TERC, STS, PYCARD, TFPI, TP63, PDXP, IL6, IDO2, IFNG, CDKN2A
